Organism: Rattus norvegicus
Source: Gene Ontology annotations
Aspect: biological process
Evidence codes: IEA electronic annotation

Genes annotated directly (2):
- Fdx2 (ferredoxin 2): involved in, IEA
- Fdx1 (ferredoxin 1): involved in, IEA

GO term: P450-containing electron transport chain
A electron transport chain in which one or more electron carriers operate to transfer electrons from donors to a cytochrome P450 protein or domain. Electron carriers operating in this chain include FAD-containing flavoproteins or domains, FMN domains, ferredoxins and cytochrome b5. The reduced cytochrome P450 functions as the terminal oxidase and participates in a wide range of biochemical pathways.
Identifier: GO:0140647
Parent terms: is a electron transport chain
